PMC3842443 F2
Homo sapiens, Enrichr library PFOCR Pathways 2023

Study: PMC3842443
Set type: genes read from a pathway figure of a published paper
Resource: https://pfocr.wikipathways.org/

Genes (10):
IRS2, ERBB3, TSC2, IRS1, RAC1, HGF, MET, CDC42, TSC1, RHEB
